Organism: Xenopus laevis
Source: Gene Ontology annotations
Aspect: molecular function
Evidence codes: ISS sequence or structural similarity

Genes annotated directly (1):
- spg21.S (SPG21, maspardin S homeolog): enables, ISS

GO term: CD4 receptor binding
Binding to a CD4, a receptor found on the surface of T cells, monocytes and macrophages.
Identifier: GO:0042609
Parent terms: is a signaling receptor binding
